Gene set: RAC1
Species: Homo sapiens
Database: Harmonizome dataset Hub Proteins Protein-Protein Interactions
Description: ras-related C3 botulinum toxin substrate 1 (rho family, small GTP binding protein Rac1). The protein encoded by this gene is a GTPase which belongs to the RAS superfamily of small GTP-binding proteins. Members of this superfamily appear to regulate a diverse array of cellular events, including the control of cell growth, cytoskeletal reorganization, and the activation of protein kinases. Two transcript variants encoding different isoforms have been found for this gene. [provided by RefSeq, Mar 2009] (NCBI Entrez Gene Database, 5879)
Link: http://www.ncbi.nlm.nih.gov/gene/5879
Set type: hub protein
Association: protein-hub protein associations from aggregated protein-protein interaction data
Measurement: association by data aggregation

Genes (220):
PLXNA4, NFKB1, WASF1, MAP2K7, ALS2, SFPQ, RALGDS, SH3BP1, BAIAP2, PIK3R2, ACTA1, RRAD, METAP2, NEDD4, NOS2, TRAF6, RASGRF1, GRIN1, RACGAP1, DIAPH1, MAPK10, NPHS1, ABLIM3, ARHGAP32, CALM3,
PLXNB1, NCK1, RECQL4, IQGAP2, CTTN, MAP2K3, ARHGAP27, PLXNA3, PLXNB2, MAPK9, MAP3K11, RALBP1, TIAM2, TBC1D3, PRKCZ, PIK3CB, PAK6, STK24, CLIP1, PIK3CG, TNFRSF12A, DVL1, KPNA4, STAT1, TLR2,
CDC42, PRKCD, ANGPTL4, APIP, RCC2, RELB, CYBA, DEF6, PARD6B, ARL2BP, PPP2R2B, ARHGAP17, ARHGAP1, BCR, MAP2K6, CFAP36, CIT, COG5, ABLIM1, VAV3, PRKN, PIK3CA, PAK5, PIK3CD, RTKN,
PLXNB3, MYD88, ICMT, NCF1, DVL2, MAP2K4, ARHGEF6, MAPK8, LIME1, PIP4K2A, MAP3K4, PIK3R5, CASP7, ELMO1, ARFIP2, ARHGDIB, NME1, STAT3, PIK3R1, CLTC, SET, CSN2, CDC42BPG, KTN1, STAU1,
PTK2, PLXNA2, NCF2, MTNR1A, PTK2B, LTBP1, DOCK8, WAS, TUBA1A, APLP2, NOXA1, PRP4K, RAC1, DOCK2, LATS1, AKAP13, ABLIM2, NGEF, ARHGAP31, CYBB, SYNJ2, CHN1, ACTB, GRIN2B, RAP1GDS1,
ITGB1BP1, TIAM1, CYFIP1, ARHGDIG, TNF, ARHGEF19, AKT1, APC, PAK4, DMPK, PARD6G, PLXNA1, ARHGAP44, MCF2L, PAK1, TH, IFNGR1, FHOD1, ARHGAP15, PIR, FRK, CHN2, TBC1D3F, OPHN1, ARHGEF4,
RAC2, MAP3K10, EIF2AK2, FLNA, UBC, MAP3K1, PRKCI, TUBA4A, PLEKHG2, SYNJ1, ARHGAP33, IQGAP1, NCKIPSD, OCRL, PAK2, VAV2, IL18RAP, RBM39, CAV1, SH3RF1, MAGI1, HPS4, ARHGDIA, CTNND1, MCM3AP,
SOS1, ARHGEF25, PAK3, FMNL1, RPS6KB1, IL1R1, PIK3R3, ARHGAP26, TEC, NOD2, EVI5, ARHGEF7, ACTG1, IQGAP3, IL1RAP, RGL2, CDC42SE2, PLD1, CDC42SE1, NONO, VPS35, EPB41L2, KPNA6, SLC2A4, RELA,
PRKCA, FGD4, MYH9, PKN1, SMURF2, DOCK1, CASP3, ARHGEF2, VAV1, ECT2, TRIO, NCKAP1, ARHGAP5, ARHGAP35, HACD3, DLG4, PARD6A, RHOA, KALRN, CNTNAP1
